Organism: Homo sapiens
Source: Harmonizome dataset GO Biological Process Annotations
Set type: biological process
Association: gene-biological process associations from curated gene annotations
Measurement: association by literature curation

Genes (10):
ATP1A1 ATP1B1 KCNA5 KCNE1 KCNE2 KCNE5 KCNH2 KCNJ2 KCNQ1 YWHAE

Set: membrane repolarization during action potential
The process in which ions are transported across a membrane such that the membrane potential changes in the direction from the positive membrane potential at the peak of the action potential towards the negative resting potential. (Gene Ontology, GO_0086011)
Link: http://amigo.geneontology.org/amigo/term/GO:0086011
